Organism: Homo sapiens
Source: SynGO

Annotated genes (3):
- IGF1 (insulin like growth factor 1): PMID 28683263 (intacttissue, patchclamp, knockout)
- PDYN (prodynorphin): PMID 7911809 (intacttissue, em, antibody)
- PENK (proenkephalin): PMID 8847409 (intacttissue, em, antibody)

Synaptic term: neuronal dense core vesicle lumen
GO term: GO:0099013
